Organism: Homo sapiens
Source: Harmonizome dataset Pathway Commons Protein-Protein Interactions
Set type: interacting protein
Association: protein-protein associations from low-throughput or high-throughput protein-protein interaction data
Measurement: association by data aggregation

Genes (44):
- KIFBP (kinesin family binding protein)
- IGF2BP2 (insulin like growth factor 2 mRNA binding protein 2)
- GLMN (glomulin)
- PCM1 (pericentriolar material 1)
- CPEB4 (cytoplasmic polyadenylation element binding protein 4)
- RERE (arginine-glutamic acid dipeptide repeats)
- PKP4 (plakophilin 4)
- TNRC6B (trinucleotide repeat containing adaptor 6B)
- FUBP3 (far upstream element binding protein 3)
- SNTB2 (syntrophin beta 2)
- STK4 (serine/threonine kinase 4)
- HELZ (helicase with zinc finger)
- UTRN (utrophin)
- CEP85 (centrosomal protein 85)
- UBD (ubiquitin like modifier D)
- PIBF1 (progesterone immunomodulatory binding factor 1)
- CNTROB (centrobin, centriole duplication and spindle assembly protein)
- PATJ (PATJ crumbs cell polarity complex component)
- AMOT (angiomotin)
- SNTB1 (syntrophin beta 1)
- OFD1 (OFD1 centriole and centriolar satellite protein)
- SAV1 (salvador family WW domain containing protein 1)
- MIA3 (MIA SH3 domain ER export factor 3)
- PITX1 (paired like homeodomain 1)
- CEP72 (centrosomal protein 72)
- SEC16A (SEC16 homolog A, endoplasmic reticulum export factor)
- KIRREL1 (kirre like nephrin family adhesion molecule 1)
- TNRC6A (trinucleotide repeat containing adaptor 6A)
- RBFOX1 (RNA binding fox-1 homolog 1)
- EIF4ENIF1 (eukaryotic translation initiation factor 4E nuclear import factor 1)
- ATN1 (atrophin 1)
- CCDC138 (coiled-coil domain containing 138)
- UBC (ubiquitin C)
- TUBGCP2 (tubulin gamma complex component 2)
- NYNRIN (NYN domain and retroviral integrase containing)
- PTPN14 (protein tyrosine phosphatase non-receptor type 14)
- STK3 (serine/threonine kinase 3)
- KIAA0753 (KIAA0753)
- KIF7 (kinesin family member 7)
- LATS2 (large tumor suppressor kinase 2)
- PUM1 (pumilio RNA binding family member 1)
- UNK (unk zinc finger)
- ATXN1L (ataxin 1 like)
- HDAC6 (histone deacetylase 6)

Set: ALG13
ALG13, UDP-N-acetylglucosaminyltransferase subunit. The protein encoded by this gene is a subunit of a bipartite UDP-N-acetylglucosamine transferase. It heterodimerizes with asparagine-linked glycosylation 14 homolog to form a functional UDP-GlcNAc glycosyltransferase that catalyzes the second sugar addition of the highly conserved oligosaccharide precursor in endoplasmic reticulum N-linked glycosylation. Multiple transcript variants encoding different isoforms have been found for this gene. [provided by RefSeq, Dec 2009] (NCBI Entrez Gene Database, 79868)
Link: http://www.ncbi.nlm.nih.gov/gene/79868
